# POGK (pogo transposable element derived with KRAB domain)

Organism: Homo sapiens
Source: ChEA3 tissue library, osteoblast
Content: genes co-expressed with the factor in samples of this tissue

Co-expressed genes (300):
INO80, ZNF507, PRDM4, DCLK1, TMEM43, HYCC1, PBRM1, ELFN1, HEATR1, TASOR2, JAK1, STAG1, MAPK1, ADAM12, ZBTB14, FAM120A, ZNF551, KAT14, CFAP97, TNPO3, SPECC1L, SYNJ2, OLFML3, ASTE1, SMARCAD1,
QSER1, PCDHGC3, KLHL42, ICE1, MTDH, PDS5A, PXK, EPC2, KAT6A, ABHD2, ZNF398, CAMSAP1, NSD1, BAG5, UTP20, NECTIN1, MED1, RTL6, ZFP69, TRAK1, DICER1, CAMSAP2, EIF4G2, ARHGAP35, DDI2,
XPO4, TMEM92, CXXC5, BMPR1B, AMOTL1, USP38, DNAH10OS, WDR82, ZMYND11, KLF13, KIF1B, TPP2, NHSL2, AKAP1, VSTM4, MED13L, ZNF623, PRKD3, JAK2, KDM1B, GUF1, TBC1D14, SPIN1, ANKRD50, MSL2,
SMAD1, TRAPPC8, ZC2HC1A, USP24, ANKRD13C, NBPF1, FHIP2A, PRDM10, MTMR9, PPFIA2, FOXJ2, UGDH, UBE3C, PURB, CTCF, ZFAND4, LATS1, EPRS1, NIPBL, CHD1, KLHL9, ARHGEF12, KLF12, SMCHD1, ZNF879,
RIF1, ZNF146, NR2C2, BACE1, SETMAR, PDZD8, ZBTB24, NOD1, IDE, RP11-113D6.10, ZNF236, BCL2, RAPGEF2, BAHCC1, CCN4, DESI2, UBE3A, CCDC6, USP46, ZNF81, ADAMTS2, DIP2C, CAMK2D, ZNF678, MBNL1,
POLR3B, SETD5, BTBD7, ZNF644, SYNC, RALGPS2, ZNF518A, SH3PXD2B, MBNL3, MAGI3, PDIK1L, PRDM2, OTUD7A, SP1, DOP1B, SMAD7, PHF20L1, NBN, BEND3, HECTD1, LAMC1, FAR1, GREM2, ZNF41, NOTCH2,
EFR3A, NUDT11, ZNF354C, SCYL2, EYA2, ACVR1, ASH1L, CLTC, STK24, FBXO30, CHD4, UBN1, COP1, AZIN1, BCLAF1, SECISBP2, CMTR2, BACH2, ZNF558, ANKRD17, SMG1, NPL, LDB2, MFAP3, PTPRG,
PIK3R4, PTPN13, CILK1, GPR161, SETX, PIKFYVE, ASXL2, ZKSCAN2, MED13, DDX6, SETD2, LRRC58, ATAD2B, CRTC3, SMAD4, NUFIP2, TNKS2, NUDT16L2P, TGFB3, ARMCX5, BLTP3A, ACACA, NCOR1, GAREM1, TOMM70,
RNF216, CDH11, CCNJ, ZNF214, CASD1, PARN, TRPC3, GTF3C4, ATR, ZNF132, KRAS, SH3BP4, PTP4A2, MACO1, TLN1, SMC6, ICMT, TIAM1, RBM12B, AADAT, PCDHGA9, ZBTB10, ZFHX4, OPA1, IRX5,
PANX1, PUM2, UBR1, EXOC5, ZMYM4, COL6A3, IBTK, ENAH, OTUD4, PRRX1, PPP2R5A, PABPC5, COL1A2, SPEN, FZD7, TET2, KCNK2, SLC1A5, SLK, UFL1, PDE7A, STK17A, MAP3K3, TMEM185B, USP13,
ZNF252P, NUTM2G, SGPL1, UBE4A, ALG6, HTR7, LRRCC1, LURAP1L, CSDE1, AGTPBP1, FGFRL1, MAN1A2, GAPVD1, ZNF184, RAB7B, ARHGAP42, PRKAR2A, URI1, BRD10, HIPK1, ENOX2, TMX2P1, DOCK1, USP47, FAM53B,
SHISAL1, RAB10, FBXO11, TPM4, PIGM, PCDHGB7, LMTK2, ZBTB21, ZNF57, METTL4, GCC1, LEMD3, LINS1, ADSS2, CDK12, PYGO1, EFCAB10, TMOD2, ATMIN, UTP25, LGR4, KIDINS220, MIA3, CDC42BPA, SBNO1
